RNA polymerase
Homo sapiens, miEAA, miRPathDB KEGG mature

microRNAs (3):
hsa-let-7b-5p, hsa-miR-200c-5p, hsa-miR-550a-3p
